microRNA set: secretory vesicle (GO:0099503)
Species: Homo sapiens
Database: miEAA, GO Annotations indirect mature

microRNAs (51):
hsa-miR-10b-3p, hsa-miR-1262, hsa-miR-186-5p, hsa-miR-192-5p, hsa-miR-203a-3p, hsa-miR-205-3p, hsa-miR-25-3p, hsa-miR-29a-3p, hsa-miR-29b-3p, hsa-miR-29c-3p, hsa-miR-3141, hsa-miR-32-5p, hsa-miR-326, hsa-miR-335-5p, hsa-miR-363-3p, hsa-miR-3646, hsa-miR-367-3p, hsa-miR-374b-3p, hsa-miR-375-3p, hsa-miR-3942-3p, hsa-miR-4462, hsa-miR-4685-5p, hsa-miR-4701-3p, hsa-miR-4793-3p, hsa-miR-500a-3p,
hsa-miR-506-5p, hsa-miR-508-5p, hsa-miR-510-3p, hsa-miR-5100, hsa-miR-542-3p, hsa-miR-5682, hsa-miR-585-5p, hsa-miR-6074, hsa-miR-610, hsa-miR-6512-3p, hsa-miR-661, hsa-miR-6720-5p, hsa-miR-6736-5p, hsa-miR-6742-3p, hsa-miR-6776-5p, hsa-miR-6782-3p, hsa-miR-6837-5p, hsa-miR-6849-3p, hsa-miR-6871-3p, hsa-miR-759, hsa-miR-766-3p, hsa-miR-767-5p, hsa-miR-7703, hsa-miR-892c-5p, hsa-miR-92a-3p,
hsa-miR-92b-3p
